# eukaryotic initiation factor 4E binding

Organism: Homo sapiens
Source: Harmonizome dataset GO Molecular Function Annotations 2025
Set type: molecular function
Association: gene-molecular function associations from curated gene annotations
Measurement: association by literature curation

Interacting selectively and non-covalently with eukaryotic initiation factor 4E, a polypeptide factor involved in the initiation of ribosome-mediated translation. (Gene Ontology, GO_0008190)

Genes (10):
ANGEL1 C8orf88 DDX3X EIF4EBP1 EIF4EBP2 EIF4EBP3 EIF4G1 HHEX LARP1 OTX2

Link: http://amigo.geneontology.org/amigo/term/GO:0008190
